# histone H3T3 kinase activity

Organism: Arabidopsis thaliana
Source: Gene Ontology annotations
Aspect: molecular function
Evidence codes: IBA biological aspect of ancestor; IDA direct assay

Catalysis of the reaction: histone H3-threonine (position 3) + ATP = histone H3-phosphothreonine (position 3) + ADP. This reaction is the addition of a phosphate group to the threonine residue at position 3 of histone H3.

Genes annotated directly (2):
- Haspin (Protein kinase superfamily protein): enables, IDA PMID:21527018; IBA
- AT5G18190 (Protein kinase family protein): enables, IDA PMID:26100864

Identifier: GO:0072354
Synonyms: histone H3-T3 kinase activity; histone kinase activity (H3-T3 specific); histone threonine kinase activity (H3-T3 specific); histone-threonine kinase activity (H3-T3 specific)
Parent terms: is a protein serine/threonine kinase activity; is a histone H3 kinase activity
